GO0005109 frizzled binding
Homo sapiens, miEAA, miRWalk GO mature

microRNAs (45):
hsa-let-7e, hsa-let-7e-5p, hsa-let-7f-5p, hsa-miR-103a-3p, hsa-miR-106b-5p, hsa-miR-10a-5p, hsa-miR-1180-3p, hsa-miR-122-5p, hsa-miR-124-3p, hsa-miR-1301-3p, hsa-miR-130b-3p, hsa-miR-148b-3p, hsa-miR-155-5p, hsa-miR-15b-5p, hsa-miR-16-5p, hsa-miR-17-3p, hsa-miR-181a-5p, hsa-miR-186-5p, hsa-miR-192-5p, hsa-miR-20b-5p, hsa-miR-21-5p, hsa-miR-215-5p, hsa-miR-221-3p, hsa-miR-26a-5p, hsa-miR-26b-5p,
hsa-miR-29c-3p, hsa-miR-30a-5p, hsa-miR-320a-3p, hsa-miR-324-3p, hsa-miR-335-5p, hsa-miR-339-5p, hsa-miR-34a-5p, hsa-miR-374b-5p, hsa-miR-378a-3p, hsa-miR-484, hsa-miR-615-3p, hsa-miR-628-3p, hsa-miR-7-5p, hsa-miR-744-5p, hsa-miR-760, hsa-miR-9-5p, hsa-miR-92a-3p, hsa-miR-93-5p, hsa-miR-940, hsa-miR-96-5p
